GO term: amino acid import across plasma membrane
Species: Canis lupus familiaris
Database: Gene Ontology annotations
Description: The directed movement of an amino acid from outside of a cell, across the plasma membrane and into the cytosol.
Identifier: GO:0089718
Synonyms: amino acid import into cell
Parent terms: is a amino acid transmembrane transport; is a import across plasma membrane
Child terms with annotated genes: D-aspartate import across plasma membrane (2); L-arginine import across plasma membrane (4); L-glutamate import across plasma membrane (4); serine import across plasma membrane (1); L-aspartate import across plasma membrane (5); 5-aminolevulinic acid import across plasma membrane (1); L-leucine import across plasma membrane (3); L-glutamine import across plasma membrane (2); glycine import across plasma membrane (4); L-histidine import across plasma membrane (2); L-alanine import across plasma membrane (4); proline import across plasma membrane (1)
Aspect: biological process
Evidence codes: IEA electronic annotation

Genes annotated directly: involved in, IEA (18):
- SLC6A6 (solute carrier family 6 member 6)
- SLC1A4 (solute carrier family 1 member 4)
- SLC7A1 (solute carrier family 7 member 1)
- SLC3A2 (solute carrier family 3 member 2)
- SLC1A5 (solute carrier family 1 member 5)
- ACE2 (angiotensin converting enzyme 2)
- SLC7A11 (solute carrier family 7 member 11)
- SLC47A1 (solute carrier family 47 member 1)
- SLC6A5 (solute carrier family 6 member 5)
- SLC22A2 (solute carrier family 22 member 2)
- SLC6A14 (solute carrier family 6 member 14)
- SLC6A9 (solute carrier family 6 member 9)
- SLC6A7 (solute carrier family 6 member 7)
- SLC16A2 (solute carrier family 16 member 2)
- SLC6A19 (solute carrier family 6 member 19)
- SLC7A8 (solute carrier family 7 member 8)
- SLC7A6 (solute carrier family 7 member 6)
- SLC7A5 (solute carrier family 7 member 5)

Further genes annotated to more specific terms (10):
SLC1A1 SLC1A2 SLC1A3 SLC1A6 SLC38A1 SLC38A3 SLC38A4 SLC6A20 SLC7A2 TSPO2
